GO term: junctional sarcoplasmic reticulum membrane
Species: Gallus gallus
Database: Gene Ontology annotations
Description: The part of the sarcoplasmic reticulum membrane that contains calcium release channels, is devoted to calcium release and is juxtaposed to transverse tubule membrane. The junctional sarcoplasmic reticulum membrane consists of the junctional region of the terminal cisterna membrane.
Identifier: GO:0014701
Parent terms: is a sarcoplasmic reticulum membrane
Aspect: cellular component
Evidence codes: IBA biological aspect of ancestor; IEA electronic annotation

Genes annotated directly (2):
- JPH1 (junctophilin 1): located in, IEA
- TRDN (triadin): is active in, IBA
